Organism: Homo sapiens
Source: DisGeNET, all sources
Class: Disease or Syndrome

Score 0.1 to 0.3 (1):
- WG (Wegener granulomatosis)

Score below 0.1, mostly text-mined (37):
- MPO (myeloperoxidase)
- PRTN3 (proteinase 3)
- IL5 (interleukin 5)
- HLA-DRB4 (major histocompatibility complex, class II, DR beta 4)
- RNASE3 (ribonuclease A family member 3)
- TRBV20OR9-2 (T cell receptor beta variable 20/OR9-2 (non-functional))
- ACR (acrosin)
- FAS (Fas cell surface death receptor)
- FASLG (Fas ligand)
- BCHE (butyrylcholinesterase)
- DDR1 (discoidin domain receptor tyrosine kinase 1)
- GYPA (glycophorin A (MNS blood group))
- HLA-DRB1 (major histocompatibility complex, class II, DR beta 1)
- IL5RA (interleukin 5 receptor subunit alpha)
- IL10 (interleukin 10)
- ITGB2 (integrin subunit beta 2)
- LEP (leptin)
- LEPR (leptin receptor)
- MMP2 (matrix metallopeptidase 2)
- MMP9 (matrix metallopeptidase 9)
- PREP (prolyl endopeptidase)
- TRB (T cell receptor beta locus)
- THBD (thrombomodulin)
- TLR2 (toll like receptor 2)
- TNF (tumor necrosis factor)
- VCAM1 (vascular cell adhesion molecule 1)
- TNFRSF10C (TNF receptor superfamily member 10c)
- CCL26 (C-C motif chemokine ligand 26)
- POSTN (periostin)
- PTGDR2 (prostaglandin D2 receptor 2)
- GCA (grancalcin)
- PTPN22 (protein tyrosine phosphatase non-receptor type 22)
- CMAS (cytidine monophosphate N-acetylneuraminic acid synthetase)
- MYDGF (myeloid derived growth factor)
- IL25 (interleukin 25)
- TSLP (thymic stromal lymphopoietin)
- IL33 (interleukin 33)

Disease: Eosinophilic granulomatosis with polyangiitis
UMLS: C0008728
